# keratomalacia

Organism: Homo sapiens
Source: Rat Genome Database disease ontology annotations
Evidence codes: EXP inferred from experiment

Genes annotated directly (1):
- RBP4 (retinol binding protein 4): EXP from CTD PMID:9888420

Identifier: DOID:11267
Synonyms: Retinol Deficiency; Xerotic Keratitis
Parent terms: is a corneal degeneration; is a Vitamin A Deficiency
